Transcription factor: PPARD (peroxisome proliferator activated receptor delta)
Species: Homo sapiens
Database: TransmiR v3, ChIP-seq

Level 1: binding at a predicted promoter (4):
- hsa-mir-10396a
- hsa-mir-12136
- hsa-mir-3648-2
- hsa-mir-6846
